Organism: Rattus norvegicus
Source: Rat Genome Database disease ontology annotations
Evidence codes: ISO sequence orthology

Genes annotated directly (1):
- Gls (glutaminase): ISO from OMIM; ISO from ClinVar PMID:25741868

Disease: Global Developmental Delay, Progressive Ataxia, and Elevated Glutamine
Patients with global developmental delay, progressive ataxia, and elevated glutamine (GDPAG) present in early childhood with delay of both gross and fine motor skills and delayed speech. Ataxia develops by mid- to late childhood, necessitating use of a walker or wheelchair. Plasma glutamine is persistently elevated by a factor of 2.5 despite normal plasma ammonia levels. Residual glutaminase (GLS) activity can be detected in fibroblasts and lymphocytes. One or both alleles of the GLS gene carry an expanded GCA trinucleotide repeat in the 5-prime untranslated region (UTR); the repeat expansion may be found in compound heterozygosity with another GLS mutation. (OMIM)
Identifier: DOID:9005979
Synonyms: GLUTAMINASE DEFICIENCY WITH IMPAIRED INTELLECTUAL DEVELOPMENT AND PROGRESSIVE ATAXIA
Parent terms: is a Ataxia; is a Developmental Disabilities; is a amino acid metabolic disorder
